Organism: Rattus norvegicus
Source: Rat Genome Database disease ontology annotations
Evidence codes: ISO sequence orthology

Genes annotated directly (1):
- Gstm1 (glutathione S-transferase mu 1): susceptibility, ISO PMID:10616008

Disease: Sjögren-Mikulicz Syndrome
Identifier: DOID:9006592
Synonyms: Sjogren-Mikulicz syndrome
Parent terms: is a parotitis; is a syndrome; is a rheumatoid arthritis
